FAM170A (family with sequence similarity 170 member A)
Homo sapiens, ChEA3 tissue library, breast

Content: genes co-expressed with the factor in samples of this tissue

Co-expressed genes (300):
AC130464.1, GIP, ZNF734P, RP11-392L5.2, AC018696.1, CDCA4P2, RP5-1068B5.1, RP11-261C10.8, RP11-441M10.1, UNC93A, TMEM105, CES5A, MYO7A, RP11-25J3.2, SNX19P2, SCN11A, ZNF215, KIF18BP1, TUBB4BP5, RP11-598O12.1, LRIT2, RP11-1437A8.7, RP11-23E10.7, NOC2LP2, LL0XNC01-37G1.2,
ARF1P1, RP11-16P20.2, RP11-266E8.2, OR4G11P, FAM166AP1, RP11-713P14.1, GAPDHP53, RP11-810F22.1, GU182343.1, CH507-254M2.4, CTB-164L20.1, RP5-933K21.2, RP11-728L1.1, REXO1L9P, KRTAP22-1, KRT8P46, KRT19P3, RP11-562I5.1, RP11-45P15.2, VENTXP2, CACNB1, AL672296.1, MPTX1, MC3R, TRIM51CP,
RP11-383G10.1, RP11-292K15.2, RPS27P5, FAM47C, RP11-17M15.2, IGHVIV-44-1, COQ5, OR52Y1P, FAM163B, CYMP, USP17L3, OR5BC1P, RP11-476I15.5, RP11-453N3.1, KNCN, RP11-589C21.1, RP11-702L6.1, RP4-809F18.1, AC006355.3, HOXB2, RP1-278E11.3, RP11-882I15.1, DNAJB8, EGR4, IQCF2,
RP11-312A15.1, YTHDF1P1, RP11-583F24.6, AC130709.1, PGAM4P1, LIN28AP1, CHEK2P4, CYP1D1P, RPL23AP73, DPRXP7, RP11-93B21.1, DPPA5, OPN1LW, NAIF1, RP11-169E6.3, RP11-15J23.1, TRIM68, RFC5P1, RP11-69A21.2, MTCO2P7, PGAM1P12, RPL17P3, SLC25A6P6, OR4F14P, AC023347.2,
RP11-349A22.2, RP11-551G24.3, RP11-509P12.1, RP4-764D2.1, RP11-290H9.2, PRAMEF28P, OR1D3P, IL18RAP, OR5AN2P, RP1-161N10.1, HM13, CTD-2356P16.6, WDR82P1, CCM2, RP11-506B6.5, TRIM64C, RP11-467J12.3, RP11-342M3.2, RPL5P25, SALL1P1, CACNG3, ATP5MC1P7, MTATP6P27, ASH2LP1, OR2U1P,
COLGALT2, RP5-884C9.3, OR4K8P, RPL7AP25, RP11-322E11.1, RP11-959F10.4, RPS19P6, MTCYBP17, OR1R1, ODF1, RP11-113D19.9, SLC9A3P3, RP11-632K20.6, RPS26P30, CTD-2557P19.4, RP11-299H22.3, CABYRP1, OR13H1, AC097374.2, EIF3KP2, CTD-2535P7.2, AC073551.1, CTD-2195M15.1, RIPPLY1, TMCC2,
TSPAN32, FAM86C2P, CABYR, PTGER4P2, LDHAL6B, CSNK1A1P1, AC080125.1, XTBD1, NACAP5, RPSAP11, OR4F16, OR4F29, RP11-68E19.1, DHX9P1, TFDP3, RP5-926E3.1, RPL36AP29, RP13-539F13.2, DUTP7, PKMP5, RP11-119J18.1, OR4D8P, RP11-321E2.11, BEAN1, RP11-177C12.4,
GDPD4, OR8J2, RP11-274J2.1, ARHGAP44, LL22NC03-23C6.12, RP11-45J1.1, AF013593.1, CIAPIN1P, MTCO1P7, OCA2, OR11G2, CNDP2, RP11-364B6.2, ALG1L8P, IGHV7-56, RP11-696F10.1, OR7D4, AC010677.5, RP3-412A9.15, KRTAP6-3, ACR, AC006499.1, LILRA3, IGSF22, IGKV1-37,
RP11-463H24.1, RP4-800O15.3, CEP89, RP11-40F6.1, RP4-614C10.4, RP11-77I22.4, RP4-738P11.4, GOLGA8UP, UBTFL5, RP11-294C11.10, FAM181B, RP11-77B22.1, RPL13P4, PRG2, MRPL15P1, WTAPP1, ACTN4P2, ILF2P2, CTC-394G3.2, PGAM1P1, CHRNB4, ZNF461, RP11-7G12.2, HTR7P1, RP11-39C10.1,
RP11-134L4.2, REXO1L12P, AC132008.1, RP11-579D7.8, FMO10P, KRT8P9, TOMM22P6, KIF1C, SLAMF6P1, KRT43P, HMCN2, OR9K2, PSMA8, OR2M4, RP11-466F5.9, RP11-402G3.6, IGKV1D-37, CENPVL3, OR4G2P, CTA-714B7.4, OR52K1, KB-1572G7.4, BCAP31P1, CAP2P1, SHPK,
MRGPRD, MTATP6P9, CXXC1P1, CH17-39B16.2, CDK2AP2P3, AKIP1, RP11-723O4.3, RBPMSLP, IQCF4P, RNF41, PIEZO1P2, AC097359.2, DEFB115, NPM1P28, RPSAP6, MESTP3, ACTG1P15, ARL2BPP4, KRT16P1, OR4A46P, RP5-1189B24.1, RPL7P44, MRPS21P9, CTC-459F4.7, DNAH2,
FAM86C1P, OR51T1, CTAGE7P, NOS2P2, SMIM23, CTD-2026D20.3, CIMAP1A, CRYGA, RPL17P1, SPATA31A6, DCDC2C, BCAP31P2, AC007253.1, DUSP12P1, RFPL4AP5, CEACAMP1, BCRP5, HCG19P, OR10G9, AC009892.5, POLD2P1, RP11-524L6.3, FABP5P14, CTB-83J4.3, IGHVII-51-2
